heart contraction
Gallus gallus, Gene Ontology annotations

The multicellular organismal process in which the heart decreases in volume in a characteristic way to propel blood through the body.

Identifier: GO:0060047
Synonyms: heart beating
Parent terms: is a heart process; part of blood circulation
Child terms with annotated genes: cardiac muscle contraction (40)
Aspect: biological process
Evidence codes: IBA biological aspect of ancestor; IEA electronic annotation

Genes annotated directly (6):
- DNM1L (dynamin 1 like): involved in, IEA
- GATA6 (GATA binding protein 6): involved in, IEA
- TRDN (triadin): involved in, IBA; IEA
- GPX1 (glutathione peroxidase 1): involved in, IEA
- SGCZ (sarcoglycan zeta): involved in, IBA
- ACTC1 (actin alpha cardiac muscle 1): involved in, IBA; IEA

Further genes annotated to more specific terms (40):
KCNJ5, KCNH2, CSRP3, MYH7, SCN4B, PKP2, TCAP, KCNE4, TNNI2, DMD, DLG1, A0A8V0ZUU8, TNNI3, ATP1B1, ANK2, KCNE3, TNNC1, MYL2, P02610, MYL3, CACNB2, GPD1L, CACNA2D1, RYR2, TNNT2,
KCNE1, GSN, KCNE2, SNTA1, TPM1, A0A8V1A1B4, KCNE5, CACNA1C, CACNA1D, MYL4, GRK2, KCNQ1, CASQ2, KCNJ2, KCNJ8
